# ONS-76

Organism: Homo sapiens
Source: Harmonizome dataset COSMIC Cell Line Gene Mutation Profiles
Set type: cell line
Association: gene-cell line associations by mutation of gene in cell line
Measurement: gene mutation by data aggregation

Genes (815):
CCAR2 SPATA13 ANO2 PLEKHG2 ADNP ADAMTS18 CARD14 CYP8B1 OFCC1 MS4A14 SLFN11 GOSR2 TGS1 FN1 DENND1B RCBTB2 TNNI1 BCLAF1 LRRC18 TSGA10 SPINT1 DDX50 ZNF607 KLHL24 DNMBP
IFFO1 HIP1 NECAB2 KRT40 SLFN5 PPP1R12C RCBTB1 ZNF606 FOLH1 GBP2 LAMC1 TBX21 LEMD3 SEC16B SCN7A FNDC3B PTPRT CCDC18 TMTC2 PRRC1 MSR1 AGL OR5K1 HSPA8 PRPF38B
CUL5 HPCA ZNF792 SNX7 UEVLD BLTP1 RALGAPA1 SIKE1 PPAN-P2RY11 GRIN2A CDH20 FMO3 SLC4A5 SPPL2C ZMIZ2 KDM4E CTSA BMP1 LAMB1 MOV10L1 MKI67 UXS1 MOB3C TAF2 LBP
OR52B4 PLCL2 CYP11A1 SYTL3 CCDC68 ARAP2 MAP1A TULP4 NAIP NPAS3 SPO11 HEPHL1 BACH2 PTCHD4 AP3D1 CPS1 ACLY SLC9D1 TSC22D2 NIPAL3 FCGBP OR5AK2 ACVR1B THSD7B EVPL
CGN JMJD1C PCLO SLC38A12 TOR1AIP1 IRX5 ATP2C2 NOBOX HEATR5A SMURF1 PCDH7 RAP1GAP ZNF423 PDK1 MYCL MUC4 ZNF564 BBIP1 FAM13B NCOA2 TSHZ2 TSTD2 ASAP2 USH2A CEP85
ASB4 STXBP3 MAP3K15 COL6A6 IQCE UBE2M CYP2A7 MUC2 HAL CYP21A2 ADCY2 SCN3A SLC35A5 GRAP2 WNK2 CRX VMA12 VWF ZNF585B HYDIN PRRC2B FRMD4A ARFGEF2 DENND2A MIS18BP1
YIPF4 BMP7 SIGLEC1 POM121L2 ITPR1 NBR1 KCNJ16 ZC3H8 KCNG3 ZFYVE27 TPRA1 VCAN GREB1L MYH13 PCDHA7 NETO2 HNRNPCL1 UBE4B CYP2C19 SMC4 OR2A12 CIB2 EIF3F ABCA7 DNAH9
CHL1 WDPCP ZNF492 GRM2 PKHD1 HMGB2 OLFM1 XDH GPR52 FRY ENGASE GH2 DCST2 TTLL13 GALNT8 NRAS DEDD2 NTNG2 KDM1A SAAL1 BTBD8 CCDC71 NBPF10 SYCP2 PPP1R10
KIAA1671 JPH1 CREB3L2 ERF DPY30 ANKRD17 ZNF319 PRKDC CMTM2 FBLN1 KCNF1 PGGT1B WWOX PDE4DIP TG NDOR1 SLC17A9 HELQ GFUS GSDMC WDSUB1 MUC12 IQGAP2 TTN SLC25A45
NUP210 KRT6B PPFIA1 DNAH7 OR2A7 STEAP1 ZBTB24 NPAT INPP1 LILRA3 ANKDD1A DLL4 ANKRD28 RAB40C MKRN1 TRIM24 TTC21A TTC7A KLF10 SMG6 RFXANK CHST8 GH1 GPATCH3 TTC16
PDXDC2P-NPIPB14P LRRC37A3 KRTAP10-2 CD164 SC5D CASZ1 PRIM2 ALPI BAZ1B COL18A1 BRD7 SF3B3 CCDC117 TERT CDC42BPG PI16 ARMC3 ITPKB TARS1 NFKBIL1 SYNM CDH18 CAMK1G LRRC46 SIDT1
RGP1 LRPPRC TGM2 KIF6 CMTM4 CCDC73 INPP5D PAX7 SMCHD1 ICE1 AHSA1 ANKAR SNRNP70 DOK4 BMS1 WNK1 DOCK1 KCNC4 NAIF1 RPH3AL ZBTB40 PLCB4 WDR46 KBTBD12 IFIH1
JAKMIP2 TECPR2 PGC CIITA SCG3 ZNF714 MRPS22 RTCA P2RX2 KRT16 F11R OR4A47 RREB1 PRPF3 HSD17B7 MMP25 EPHA6 SMOC2 MAPK3 OR10A2 MRE11 MAP3K4 KLHL22 NIF3L1 GLI2
SAMM50 S100A7P3 FRMPD1 LOXL2 OR2T5 TTLL5 ANP32D ZNF491 SNUPN PABPC1L BMPR1B MSH5 ATP6V0A1 DENND4B DAND5 OR5B17 APOB KHSRP ADA2 DSCAM NRAP PPP6R1 BRDT BTBD17 MAG
LRRK2 OAT TMEM62 DIAPH2 RD3 FRMPD4 OR5D13 MYH14 DQX1 PSMA8 FLG USP40 TMEM17 ADAMTS2 HRC EHHADH ELSPBP1 TRRAP ASTN2 IQUB SLC30A2 ATG13 GCC2 SGO2 BPIFC
WASF3 STAT1 MYH9 ADAM22 SAMD11 RSPH3 SPHK2 TTC39B B4GALNT4 TCHH PRTG ZNHIT6 ANO1 NAALADL2 COL5A2 CAPN6 MIOX TRIM63 CST1 TMCC2 FHOD3 RBM47 ATP11A VAV3 INSL3
ZNF627 LRRC23 GRB7 SLC6A9 ALDH3A1 RPS6KA6 TECPR1 LIPI AGMO SERPINC1 ELAPOR2 AOX1 OMD SUN2 FES OBSCN COL26A1 WDR7 PPARGC1B GPR84 ARMC2 NEK11 YTHDC2 ZNF300 RNF2
SGSM1 CELA3B GIPR CC2D1B VMP1 CCL28 ACTL8 ZFAT COL11A1 ZFP69B GRIN2B NUP133 FAM204A CFB RBMS3 FCHSD1 CDC50B DOCK2 DPP6 HMCN1 TMEM237 PRMT6 ZNF658 RALGAPA2 UBE3C
SOAT2 SRI ANKRD44 SLC27A4 FSTL4 CRTC1 LRRN3 MAST3 FERMT3 USP6 CP RNF180 CMYA5 FCN1 CDC5L TIMCC NMUR2 PPAN GMIP TMTC4 ACSM2B DLX4 TMPRSS6 PPP4R4 EGFLAM
PLXNB1 WIZ LRRN1 NAXE ARHGEF12 SLIT1 TRIM47 DPH5 RPS8 RYR2 GOLGA2 SALL1 ZNF79 MRPL45 JAK1 RASSF6 CACNA2D3 TMCO4 TMT1B VRK1 GRN ANK3 PLA2G4D DZIP1L RAD23B
ZNF777 WDR88 GIGYF2 CSMD1 PTPRM FAT3 ZNF679 SNAPC2 VPS54 NELL2 ITIH2 LMLN ZNF407 RABL2B AXDND1 ARHGAP45 TRIM50 CACNA1H OR51Q1 ATP10A RESP18 RPS6KL1 ANGPTL6 PSMD2 CKAP2
FLT1 RNASE8 CD109 GPR75 TENM1 NOL8 PTGS1 APC DST DENND2C PADI3 ZKSCAN3 CLVS2 ZNF208 EML5 ERCC3 PPL SP100 ADGRB1 ABCC8 CHAT HS6ST1 TSPYL1 PTEN ARHGDIG
RTL9 PCNX1 GPR180 PADI4 SLC2A9 CAVIN2 PCDHGB1 USPL1 OVGP1 BTK RSPH14 SIRPD AP2M1 RTF2 SIN3A SYT15 MBNL1 PROX2 SRCAP SLC23A1 YBX1 PODXL PCDHA5 HEATR5B PKD1L1
ADAMTS15 SLX4 H1-5 APEX2 KCTD7 CLASP1 FAHD2B GPR85 PLEKHG4B ELMO3 FYB1 SPATA31A6 CCDC146 OR1Q1 PPP2R5A XPO7 SMG1 SYNE1 ANKRD18A AMER3 PODNL1 CD8A MYH11 CD2BP2 DNAJC12
NEU2 SPATA16 GRB10 GKAP1 GBP7 GPR17 MYF5 CDH4 MAGEC2 MYBPH OR10G2 MAN2A1 TAF3 SLCO1B7 ZNF644 RUFY4 SPACA1 CYP2F1 KRT12 DNAJC28 OR10J5 WDR27 ZBTB8B SLC5A7 GPR39
CACNA1B TEK UBAP1 FSCB GHR ZBTB7B AHNAK2 ABL2 KCTD19 TF DGCR8 MMP16 NKIRAS2 ABCC1 PLG CCDC39 RALGPS1 FIG4 RGS22 SMARCC2 CSNK2A1 TPTE ASTE1 TNNI3K CHTF18
ZNRF3 ACSL6 PLEKHN1 FLNB PMEPA1 ARPC1A PRDM4 G6PC2 NR3C2 CTNNA2 RYR3 DVL3 SMARCA2 ZSWIM6 RC3H1 ABCC12 GTF2E1 SEC16A PKD1L2 NFASC VWA5B1 PGPEP1L PRSS38 FCSK PTCHD3
PLA2G4F ZNF729 PTN NDUFB7 ABCA8 OTOG CAPN15 CCNF DCHS2 SSBP2 BARX2 ARHGEF10L LEO1 BAG1 VIT AFF2 ETV6 ZNF507 ENTPD8 OR2T6 COL22A1 SLC35G1 MYPN SNAP25 KCNAB1
ABCC11 VARS1 NAGPA USP20 OR9Q2 AR DNAH11 ABRA DTNB DIPK1C VPS37B WNK3 C1D PAX4 SIRPG SCAMP3 TAS2R38 OR6C6 QRICH2 TMEM184A STAT3 NCF2 CPAP CDKL4 SCNN1A
POLH ZNFX1 MYOM2 KIR3DL2 TSSK3 LILRA1 WDR64 SYNJ2 DOCK4 SUSD3 PLCB3 SLC35A2 POLR1F CCDC14 TYK2 LGI1 CNTN3 IGF2R H1-1 NFE2L3 SCN1A HPSE2 NEK10 DNAH5 FBXL18
CCN6 ATP13A3 PEX3 SPZ1 AACS PCDHGA12 HLA-C MAGEE2 DBF4 NLRP4 OPTN MYL12B CSNK1G3 MCTP2 C7 COQ3 PSG1 FNDC8 BTBD7 PPEF2 CHD7 ACAA1 KRT2 ATR ARHGAP35
CYP4F8 ADAM32 ZNF99 FMO2 DSTYK DHX40 MED22 USP42 TIMMDC1 FLNC SRRM1 SOX13 OR10H3 SETDB1 WRNIP1 PI4KA ZNF621 KIAA0586 OSBP2 DNAH1 PIK3R3 GLIS3 IGSF10 ZNF43 SFXN2
PCDHGB3 SAMD4B MAFB CYP2B6 SLC7A9 MRPL3 LRRC4C CACNA1G MYH6 DNAH3 CEP131 HMGN3 CBLB ABCC6 PLXND1
